Gene list: CD2AP
Species: Homo sapiens
Database: Harmonizome dataset Pathway Commons Protein-Protein Interactions
Description: CD2-associated protein. This gene encodes a scaffolding molecule that regulates the actin cytoskeleton. The protein directly interacts with filamentous actin and a variety of cell membrane proteins through multiple actin binding sites, SH3 domains, and a proline-rich region containing binding sites for SH3 domains. The cytoplasmic protein localizes to membrane ruffles, lipid rafts, and the leading edges of cells. It is implicated in dynamic actin remodeling and membrane trafficking that occurs during receptor endocytosis and cytokinesis. Haploinsufficiency of this gene is implicated in susceptibility to glomerular disease. [provided by RefSeq, Jul 2008] (NCBI Entrez Gene Database, 23607)
Link: http://www.ncbi.nlm.nih.gov/gene/23607
Set type: interacting protein
Association: protein-protein associations from low-throughput or high-throughput protein-protein interaction data
Measurement: association by data aggregation

Genes (720):
CBX3, SLAIN2, CARMIL1, BCR, BLNK, HNRNPL, NUP155, ERRFI1, IRS2, HSPE1, PRDX1, SMCHD1, LRPPRC, RPS11, DRG1, SDHA, PHF5A, ALDOA, NUCLEOLIN, HBG1, ILF2, ERLIN1, DAZAP1, TCP1, ALYREF,
DYNC1H1, LSM3, UBASH3B, RPS13, UBC, HNRNPH1, SSRP1, EIF4G2, RPS26, EIF4E, CCDC6, UCK2, CBL, TEC, KHSRP, RPL35, MRPL19, CSNK2B, VDAC2, PHB2, MYBBP1A, FERMT3, PTPRA, RPL12, WTIP,
LOX, HNRNPH3, LDHA, AARS1, PPIA, PFDN2, HBA2, FLOT1, PSMB1, HNRNPA0, RPL7A, HMGB2, ACO2, KRT2, HBG2, PAFAH1B3, NDUFS1, VPS28, SIRPA, HNRNPDL, NRAS, SRC, EEF1D, RPL17, IRS1,
RPL6, RTKN2, DHX15, MTHFD1, PDCD6, FUS, PABPC1, HSPA8, PPT1, KRT33A, NR3C1, EIF4A3, HK2, TUBB6, BUB3, PRMT5, RPS4X, WDR6, PSTPIP2, INPPL1, SNRNP70, ACTR2, ANKRD17, SRSF9, PTPN12,
RPS28, CNOT12, PIK3C2B, EGFR, CRKL, H1-4, YES1, ARHGAP20, PRPF3, CCT2, GAB2, PTPN23, E2F1, SLC25A13, SCAP, ADAMTSL4, RPL10A, LRRK1, DHX16, BRCC3, SEC31A, ATP5F1C, MEMO1, DDX17, ACAT1,
AFDN, CAD, PSMD12, ARHGAP17, MYL6, EIF3A, ESYT1, ACTR10, HSPB1, SYNJ1, YWHAG, RPL22, HNRNPC, PFKL, PSMA4, WIPF3, CCT8, RPL11, RPL10, CDK1, HSP90AB1, PPIL1, ELMO2, RPS2, NACA,
SRI, AGER, SKAP2, RPL13A, USP34, RAN, RPL21, CSNK1A1, CHD4, RCC2, SPTBN1, NSUN2, RADIL, PIK3AP1, PIK3R3, CLINT1, PPP1CC, EIF3E, ITGA4, AP2A1, PAICS, DNM3, RPSA, NAA15, SARS1,
CHMP2A, SMARCA4, SNX18, ANXA1, FLNC, ATP5F1B, RPL32, PTPN18, PI4KA, ARAP1, CSK, STAT5B, LGALS1, ODR4, PCM1, TFG, KRT16, CORO1C, VAPA, TTC9C, FUBP3, PICALM, MAP4, CRK, VPS35,
SNRPD1, RPL31, GTF2B, SEPTIN7, DNM2, GNAI3, RAP1B, COPA, STAMBP, RPN1, BCAR1, S100A7, PAWR, VIM, SNRPD3, H2BC13, GANAB, NPHS2, GAREM1, PPID, PNP, RFC4, MARS1, SPAG9, HNRNPAB,
RPS18, MICAL3, MAPK1, PIK3CA, RBMX, CHMP4B, HNRNPM, H1-10, WASHC2C, NISCH, ATP5F1A, PPA1, TNPO1, ACTN4, PSMA1, IPO5, YWHAB, PSME3, AKR7A2, UTP18, SHCBP1, DARS1, CACYBP, RPL38, MRPL43,
IGF2BP2, MYH9, SNRPD2, RPS14, MIF, LYPLA2, YARS1, INPP5D, PFKP, IGF2BP1, TMPO, TAF1, ARPC3, WDR44, NUDC, RPS15A, SH3PXD2B, RPS23, DDX42, FLNA, HIP1R, CLIC1, STIP1, USP8, CLPX,
MACROD1, VAV3, CTSD, RPL13, PCBP1, SRP9, DOCK5, MYC, HNRNPK, DOK3, TYMS, DCTN3, DCTN4, TSG101, RPL15, GZMB, CSRP1, ACTR1A, CCT3, ESD, NUP188, PRC1, ARF5, G3BP1, RACK1,
IFT54, ABL1, PUM1, PRMT1, IST1, EIF3L, PSMD11, QARS, PTK2B, RAVER1, EEF1B2, NCKIPSD, MBNL1, XPO5, GIT1, DDX21, SCRIB, WDR36, VCL, EPS15L1, UBAP2L, KIDINS220, RBM3, CCAR1, TRAP1,
ARCN1, HCK, PTPN11, PPM1B, EIF3I, EEF2, CBLC, SHANK3, HNRNPA2B1, PSMC5, FBL, EPS15, MVB12A, PTBP1, EPRS1, CAPN1, CCT6A, SH3GL2, TARDBP, NPHS1, CTSH, PPP2R1A, SYK, LCP2, H3-4,
RPL26, MDN1, PGAM5, DDX18, WASL, YWHAE, ATXN2L, PRKDC, NONO, GAPDH, CLTA, DNM1, IGHG1, NDUFA2, RAB35, NUP214, NUP210, LMNB1, MYO18A, HIP1, CIRBP, ACP1, PES1, AP2S1, PABPC4,
KRT8, HP1BP3, BLVRB, EIF4H, HSPA9, SRSF1, HSPD1, PYCR1, SH3KBP1, SNRPF, TAB1, PPP1CA, ITGA5, VTA1, HOXC11, MTREX, HSPG2, SYNCRIP, CAPNS1, GMPS, GAB1, GLRX3, DNMT1, EIF4G1, ABRAXAS2,
HUWE1, SOS2, CHCHD3, UBE2NL, HNRNPR, MRPS23, TUBB4B, FYB1, HNRNPA1, PIK3R2, PSMD3, WASHC5, SOS1, NAA38, RPS24, MTA2, PLCG1, BABAM2, TBC1D15, PTPRJ, PTGES3, RPS27, PLEKHO2, RPS19, WIPF2,
NAPA, ELP2, CCT7, SH2D5, PPIH, H4C6, KCTD10, DIAPH1, ACTR1B, HNRNPA3, PRPF8, PKD2, SEC24C, SND1, RPL23, NRBP1, RAC2, TPR, NUDT21, RAB4A, RBBP6, FASN, FGD6, TOP2A, ITSN2,
MATR3, WASHC2A, CNOT1, DOCK4, RPS9, RPS7, RAP2B, PSMB2, DECR1, SRSF6, PRPSAP2, KIF2C, TUFM, MAPRE1, HACD3, BYSL, GP1BB, ELAVL1, RANBP1, PDHA1, STMN1, CLTC, CAPZB, U2AF2, SH3D19,
IRS4, SDHB, HMGA1, HBP1, XRCC5, PDCD6IP, MCM5, ANP32B, KRT19, FSCN1, ATP5ME, NUP93, CAPRIN1, PHB1, KPNB1, YWHAH, KRT36, ACSM3, GSTP1, DDOST, CFL1, LYPLA1, CBLB, MAP2K4, LARP7,
MCM2, YWHAQ, CTTN, RPL23A, FAU, WASHC4, RACGAP1, NR2C2, SPINDOC, COASY, RPL18A, PSMC6, RPS20, APRT, GOLGA7, IMMT, KRT6A, RAC1, FRS2, MAP4K5, SH3PXD2A, HGS, PCMT1, CPSF7, UBR4,
NCKAP1, STON2, RPL18, TCERG1, TIAL1, HSPA1B, CNBP, HADHA, SHC1, PIN1, TFAM, RAB10, ABCE1, PMVK, EIF3D, EIF3K, GCN1, RPA1, PSMD2, TTYH2, STOM, PSMD13, EBNA1BP2, SNRNP200, RBM14,
RPL30, ACTR3, SAR1B, ASAP1, DBN1, HBZ, ELP1, SRP14, TARS1, RPL5, HSPA5, TSC22D1, IGF2R, DCTN6, RPS6, PHGDH, GAREM2, TUBB, BOLA2, SLC25A6, PRRC2C, MACF1, DNAJC7, SFPQ, FUBP1,
TXN, DDX5, RPL4, PLEC, HBE1, TTLL12, PDCD10, IQGAP1, EFTUD2, DDX1, ARHGEF10, APOE, S100A8, KHDRBS1, NOP56, EPN1, MYCBP, PSMA7, KIF23, NQO1, SART3, RPS3A, ALDH18A1, YBX1, PRDX2,
WIPF1, FLNB, TOMM34, ARL2, VPS37B, CSE1L, WDR77, NTPCR, IPO7, DCTN1, SF3B3, NDUFS3, UPF1, EMD, YTHDF2, RPS3, SH3BP1, DHX30, EIF2S1, RCC1, SNX3, ANKHD1, SMARCA5, UBE2M, KIRREL1,
YWHAZ, DDX6, NOLC1, RPL19, XRCC6, SLC25A5, CD2, RUVBL2, RSL1D1, EIF3C, MCM7, MCM4, PCBP2, CYCS, KPNA2, HNRNPU, GALK1, BTK, PPP1CB, ETF1, VCP, EDC4, PIK3R1, LARS1, SDCBP,
HSP90AA1, VARS1, LONP1, VASP, IFT20, TOP1, KRT9, GRB2, ASAP2, FARSB, RBM4, ARHGAP12, TAGLN2, PFN1, MAP4K3, PIK3CB, MRTO4, IARS1, HSD17B10, HEATR1, SLIRP, LARP1, NR4A1, CCT5, FKBP4,
QKI, GNB1L, RPL3, RPL7, MAX, SF1, AIMP2, WDHD1, AK2, ATAD3A, UBL5, SRM, VDAC1, DDX3X, ACTC1, PSMD9, PPP5C, RPS21, PSTPIP1, CAPZA2, ZYX, HUNK, RPS5, PRDX6, SYNJ2,
PLCG2, CCT4, RARS1, LMNA, HNRNPD, XPO1, PARP1, FYN, SLC2A1, GART, CAPZA1, RPLP0, AP2M1, VCAM1, VAMP8, RABEP2, GSTK1, LRRC59, MACROH2A1, DDX39B
